negative regulation of fibroblast apoptotic process
Gallus gallus, Gene Ontology annotations

Any process that stops, prevents or reduces the frequency, rate or extent of fibroblast apoptotic process.

Identifier: GO:2000270
Parent terms: is a negative regulation of apoptotic process; is a regulation of fibroblast apoptotic process
Regulates: negatively regulates fibroblast apoptotic process
Aspect: biological process
Evidence codes: IEA electronic annotation

Genes annotated directly (2):
- GAS6 (growth arrest specific 6): involved in, IEA
- SFRP1 (secreted frizzled related protein 1): involved in, IEA
